# autosomal dominant thrombophilia due to protein C deficiency

Organism: Mus musculus
Source: Alliance of Genome Resources disease annotations
Evidence codes: IEA electronic annotation

A thrombophilia characterized by reduced serum levels or impaired activity of PROC and in some patients recurrent venous thrombosis that has material basis in heterozygous mutation in the PROC gene on chromosome 2q14.3.

Associated genes (1):
- Proc (protein C): implicated via orthology, IEA based on PROC (Hsa)

Identifier: DOID:0111909
Synonyms: hereditary thrombophilia due to protein C deficiency, autosomal dominant; PROC Deficiency, Autosomal Dominant; protein C deficiency, autosomal dominant; THPH3
Parent terms: is a Congenital Thrombotic Disease, due to Protein C Deficiency
